# SRY

Organism: Homo sapiens
Source: Harmonizome dataset ChEA Transcription Factor Targets
Set type: transcription factor
Association: target gene-transcription factor associations from low-throughput or high-throughput transcription factor functional studies
Measurement: association by data aggregation

sex determining region Y. This intronless gene encodes a transcription factor that is a member of the high mobility group (HMG)-box family of DNA-binding proteins. This protein is the testis-determining factor (TDF), which initiates male sex determination. Mutations in this gene give rise to XY females with gonadal dysgenesis (Swyer syndrome); translocation of part of the Y chromosome containing this gene to the X chromosome causes XX male syndrome. [provided by RefSeq, Jul 2008] (NCBI Entrez Gene Database, 6736)

Genes (3081):
AAMDC, AANAT, AAR2, ABCA17P, ABCA2, ABCA3, ABCA7, ABCB11, ABCB9, ABCF2, ABCG8, ABHD14B, ABHD18, ABHD4, ABI2, ABL1, ABTB1, ACAA2, ACAP1, ACAT2, ACE, ACER2, ACHE, ACLY, ACOT12,
ACOX2, ACP7, ACSBG1, ACSBG2, ACSF2, ACSF3, ACSL6, ACSS3, ACTA1, ACTB, ACTBL2, ACTL6A, ACTN1, ACTN4, ACTR1B, ACTR3, ACVRL1, ACY3, ADA, ADAM10, ADAM11, ADAM2, ADAM23, ADAMTS10, ADAMTS12,
ADAMTS15, ADAMTS16, ADAMTS17, ADAMTS19, ADAMTS2, ADAMTS20, ADAMTS5, ADAMTS7, ADAMTSL2, ADAP2, ADARB1, ADCY3, ADCY4, ADCY5, ADCY7, ADCYAP1R1, ADD1, ADGRA1, ADGRA2, ADGRB2, ADGRE5, ADGRF2P, ADGRG1, ADGRG3, ADGRG5,
ADGRL3, ADH5, ADHFE1, ADI1, ADISSP, ADORA3, ADPRHL1, ADRA2A, ADRA2C, ADRB3, AFF2, AFF4, AGAP2, AGAP3, AGBL5, AGFG2, AGO2, AGPAT1, AGRN, AGT, AGTR1, AGXT, AHDC1, AHSA2P, AIF1L,
AIFM2, AIFM3, AIPL1, AIRE, AJM1, AK3, AK4, AKAP1, AKAP3, AKT1S1, AKTIP, ALAD, ALDH3A1, ALDH3B1, ALDOC, ALG1, ALG13, ALG9, ALK, ALOX15, ALPI, AMBP, AMBRA1, AMDHD2, AMFR,
AMIGO1, AMIGO3, AMN, AMOTL2, ANK1, ANKLE1, ANKRD12, ANKRD28, ANKRD6, ANO5, ANP32A, ANTXR2, ANXA4, ANXA5, AP1S1, AP1S2, AP3B2, APBB1IP, APC2, API5, APLF, APOBEC3B, APOC1, APOC2, APOC4,
APOE, APPBP2, AQP11, AQP12A, AQP7, AQP8, AR, ARAP1, ARC, ARCN1, ARF1, ARF3, ARFGAP3, ARG2, ARHGAP1, ARHGAP25, ARHGAP35, ARHGAP45, ARHGAP6, ARHGAP9, ARHGDIA, ARHGEF10L, ARHGEF19, ARHGEF25, ARHGEF40,
ARID3B, ARID5B, ARIH1, ARK2N, ARL9, ARNT2, ARPC1B, ARRDC1, ARSA, ART1, ART4, ART5, ARTN, ASB16, ASB6, ASB8, ASCC1, ASCL2, ASIC2, ASIC3, ASIC4, ASPDH, ASPN, ASTN1, ASTN2,
ASXL1, ASXL2, ATAT1, ATCAY, ATG14, ATG2A, ATG9B, ATM, ATMIN, ATN1, ATP11C, ATP1B1, ATP23, ATP2A1, ATP2A3, ATP2B4, ATP4A, ATP5F1D, ATP6V0A2, ATP6V0B, ATP6V0D1, ATP6V1E2, ATP6V1F, ATP8A1, ATP8B3,
ATPAF2, ATXN1, AVIL, AVP, AVPR1B, AVPR2, AXIN1, AZI2, B3GALNT2, B3GALT4, B3GAT3, B3GNT1, B3GNT7, B3GNT8, B3GNT9, B4GALT2, BACE1, BACH1, BACH2, BAIAP2, BAIAP2L1, BAK1, BAMBI, BARX2, BATF3,
BAX, BAZ2B, BBLN, BBS1, BCAM, BCAN, BCAP31, BCAS3, BCAT1, BCL11A, BCL11B, BCL2L13, BCL7A, BCLAF3, BCORL1, BDKRB1, BEST3, BGLAP, BGN, BHLHE41, BICC1, BICRA, BIN1, BLVRB, BMAL1,
BMP2, BMP7, BNIP1, BNIP3, BNIP3L, BOD1, BOLA1, BOLA3, BPIFB4, BPIFB6, BRAP, BRD2, BRD9, BRI3BP, BRICD5, BRINP2, BRMS1, BRSK2, BSG, BTBD3, BTG2, BTG3, BTN2A2, BUD13, C11orf24,
C14orf180, C14orf93, C15orf62, C19orf67, C1orf35, C1QL2, C1QL4, C1QTNF1, C1QTNF9, C22orf15, C2CD2L, C3orf70, C5AR1, C6orf118, C8orf33, C9orf40, C9orf43, CA11, CA7, CA9, CACNA1B, CACNA1C, CACNA1G, CACNA2D4, CACNB1,
CACNB3, CACNG1, CACNG4, CAD, CADM2, CADM4, CADPS2, CALM1, CALN1, CAMK1G, CAMK2A, CAMK2D, CAMK2G, CAPG, CAPN1, CAPN10, CAPN12, CAPN5, CAPN7, CAPN9, CAPZA2, CARD10, CARD14, CARTPT, CASQ1,
CASTOR1, CATSPERG, CAV2, CAVIN1, CBARP, CBLIF, CBLN2, CBLN4, CBX8, CCDC102A, CCDC106, CCDC137, CCDC141, CCDC17, CCDC187, CCDC28B, CCDC38, CCDC69, CCDC71, CCDC88A, CCDC9, CCDC93, CCDC9B, CCL17, CCN4,
CCND2, CCNT1, CCP110, CCR6, CCS, CCT3, CCT7, CD109, CD151, CD163, CD22, CD248, CD27, CD276, CD2BP2, CD300LD, CD320, CD47, CD5, CD6, CD63, CD7, CD74, CD83, CDC14B,
CDC20, CDC37L1, CDC42BPB, CDC42EP2, CDC42EP3, CDC42EP4, CDC73, CDCA7L, CDH11, CDH15, CDH22, CDH23, CDH3, CDK12, CDK14, CDK18, CDK5R1, CDK5RAP3, CDK9, CDSN, CDT1, CDV3, CDX2, CEACAM16, CEACAM19,
CEBPA, CEBPE, CEL, CELA1, CELA2A, CELA3B, CELF3, CELF6, CELSR2, CELSR3, CENATAC, CEND1, CEP120, CEP55, CEP57L1, CEP70, CERCAM, CERK, CES5A, CFAP184, CFAP300, CFAP410, CFAP418, CFAP52, CFAP57,
CFD, CFI, CFTR, CGRRF1, CHAF1B, CHCHD2, CHD6, CHD9, CHGA, CHIC2, CHID1, CHKB, CHMP2A, CHRD, CHRM4, CHRNA3, CHRNB1, CHRND, CHRNG, CHST10, CHUK, CIBAR2, CIC, CIMAP1A, CIMAP1C,
CIMAP1D, CIMAP2, CIMIP2A, CIMIP2C, CITED1, CKM, CLCF1, CLCNKB, CLDN10, CLDN11, CLDN12, CLDN18, CLDN19, CLDN25, CLDN3, CLDN4, CLDN7, CLDN9, CLEC11A, CLEC18A, CLEC4F, CLIC3, CLIP1, CLMN, CLN3,
CLOCK, CLPS, CLPSL2, CLPTM1L, CLSTN1, CLU, CMKLR1, CMPK2, CMTM1, CMTM3, CMTM4, CMTM5, CNGA3, CNGA4, CNIH2, CNIH4, CNN2, CNOT11, CNPY2, CNPY3, CNPY4, CNTFR, COASY, COCH, COIL,
COL11A2, COL1A1, COL23A1, COL27A1, COL2A1, COL4A2, COL4A4, COL5A1, COL6A2, COMMD9, COMP, COPB1, COPS6, COPS7A, COPS7B, COQ2, COQ9, CORO1A, CORO1B, COX19, COX20, COX4I2, COX5B, COX7A2, COX7C,
CPLX1, CPNE3, CPNE7, CPNE8, CPNE9, CPSF2, CPSF4L, CPT1B, CPTP, CPXM1, CPZ, CRACR2B, CREG1, CREG2, CRELD1, CRELD2, CRIP1, CRIP2, CRIPTO, CRK, CRKL, CRLF1, CROCC, CRTAM, CRTC3,
CRY1, CRYAA, CRYBB1, CRYBB2, CRYBB3, CRYGD, CRYZL1, CSDC2, CSF2, CSF3, CSHL1, CSK, CSNK2A2, CSRNP2, CST7, CSTB, CTBP2, CTDP1, CTDSP1, CTDSP2, CTDSPL, CTR9, CTSB, CTSF, CTSK,
CTSL, CTSW, CTTN, CTXN1, CUEDC2, CUTA, CUX1, CUX2, CWH43, CXCR1, CXorf65, CXXC4, CYB561, CYB5D2, CYB5R3, CYBA, CYCS, CYFIP2, CYP11A1, CYP11B1, CYP1B1, CYP26A1, CYP26B1, CYP27A1, CYP2J2,
CYP2S1, CYP4F8, CYTH1, DAGLB, DAP, DAPK3, DARS1, DAZAP2, DAZL, DBH, DBN1, DBP, DBT, DBX1, DCTN2, DCTN5, DCXR, DDB2, DDR2, DDX17, DDX39B, DDX54, DDX6, DECR2, DEF6,
DENND2D, DENND6B, DEPP1, DEXI, DGCR2, DGCR6, DGKQ, DGKZ, DHCR24, DHH, DHODH, DHRS7, DHX30, DHX58, DHX9, DICER1, DIO1, DIO3, DIPK1C, DIRAS1, DISC1, DLGAP1, DLGAP3, DLGAP4, DLL3,
DLL4, DMBX1, DMKN, DMPK, DMTF1, DMWD, DNAAF6, DNAJA1, DNAJB11, DNAJB12, DNAJB3P, DNAJB8, DNAJB9, DNAJC1, DNAJC14, DNAJC22, DNAJC25, DNAJC6, DNASE1L2, DNER, DNM3, DNMT3L, DNPEP, DOCK3, DOHH,
DOK3, DOT1L, DPAGT1, DPEP1, DPH1, DPH2, DPM3, DPP10, DPP6, DPPA3, DPPA5, DPYD, DPYS, DPYSL3, DRAP1, DRD1, DRD3, DRP2, DSCAM, DSCR8, DTNBP1, DTX3, DTX3L, DTX4, DUOXA1,
DUS3L, DUSP12, DUSP2, DUSP23, DUSP28, DUSP3, DUSP4, DUSP6, DUSP9, DYNC1LI1, DYNC1LI2, DYNLT4, DYSF, EBF2, ECE2, ECEL1, ECHDC2, ECI1, ECM1, EDEM2, EDIL3, EDNRB, EEF1A1, EEF2, EEF2K,
EFEMP2, EFNA1, EFNA5, EFNB3, EFS, EGFL7, EGFR, EGLN2, EGR4, EHBP1L1, EHD2, EIF1AD, EIF1AX, EIF2AK2, EIF2S1, EIF3G, EIF3I, EIF4EBP3, EIF4H, ELANE, ELAVL4, ELF3, ELL, ELL3, ELMO2,
ELN, ELOF1, ELOVL1, EMC2, EMC9, EMILIN3, EMP1, EMP3, EMX2, ENDOG, ENDOU, ENG, ENKD1, ENO2, ENOPH1, ENPP7, ENTPD6, ENTREP2, EPB41, EPB41L1, EPB42, EPHA4, EPHB2, EPHB4, EPN2,
EPPK1, EPS15L1, EPS8L2, EPS8L3, EPSTI1, ERC1, ERCC2, ERCC8, ERF, ERG28, ERGIC2, ERICH4, ERLIN2, ERMAP, ERP29, ESPN, ESYT1, ETNK2, ETNPPL, ETS2, ETV2, ETV4, EVA1B, EVL, EVPL,
EXOC3L4, EXOSC3, EXOSC9, EXTL1, EYA3, EYA4, EZH2, F12, F2, F2R, F2RL2, FAAP100, FADS2, FAF1, FAM110B, FAM120C, FAM131A, FAM131B, FAM168B, FAM180A, FAM193B, FAM20B, FAM20C, FAM219B, FAM221A,
FAM221B, FAM3B, FAM53A, FAM53C, FANCB, FAR1, FAR2, FASLG, FASTK, FAXC, FBF1, FBL, FBLIM1, FBLL1, FBN1, FBN2, FBP1, FBXL14, FBXL18, FBXO25, FBXO44, FBXO6, FBXW4, FBXW5, FBXW8,
FCGR2B, FCHSD2, FDPS, FDXR, FEN1, FES, FETUB, FEZ1, FEZ2, FGD2, FGF1, FGF11, FGF13, FGF18, FGF19, FGF2, FGF20, FGF9, FGFBP3, FGFR4, FGR, FHDC1, FHIP1B, FIGLA, FIRRM,
FITM1, FKBP2, FKBPL, FLRT2, FLT3, FLT3LG, FMN1, FN1, FN3K, FNDC10, FNDC3A, FOLH1, FOXA3, FOXB2, FOXD2, FOXF2, FOXI1, FOXJ1, FOXL1, FOXN1, FOXN4, FOXO3, FPGS, FRMD5, FRMD6,
FRS3, FRZB, FSCN1, FSCN2, FSD1L, FST, FTCD, FTL, FUT1, FUT2BP, FUT9, FXYD1, FXYD4, FXYD5, FXYD7, FYCO1, FYTTD1, FZD5, FZD8, FZR1, GAA, GABRB3, GABRD, GABRP, GAD1,
GAD2, GAL, GAL3ST4, GALE, GALNT12, GALNT13, GALNT14, GALNT18, GALNT7, GALR3, GALT, GAPDH, GAR1, GAREM1, GARIN5B, GAS6, GATA1, GBF1, GBP6, GBX1, GBX2, GCDH, GCGR, GCHFR, GCKR,
GCNT2, GCSAM, GDAP1L1, GDE1, GDF1, GDF15, GDF5, GDF6, GDI2, GDNF, GEM, GFAP, GFI1, GFPT2, GFRA2, GFRA3, GFUS, GGA1, GGNBP1, GGPS1, GGT5, GGT6, GHRL, GIMAP3P, GIPC2,
GIT1, GJA3, GJA4, GJB4, GJB5, GJC2, GK2, GLB1L2, GLMN, GLP1R, GLRA3, GLRB, GLRX, GLT1D1, GLT6D1, GLT8D2, GLYR1, GMPPA, GMPPB, GNA11, GNA14, GNAI3, GNAO1, GNAZ, GNB3,
GNB4, GNG13, GNG3, GNPTAB, GOLGA4, GOLM1, GOLT1A, GOSR2, GPAT3, GPATCH11, GPBAR1, GPC1, GPC4, GPHN, GPR101, GPR119, GPR132, GPR137B, GPR142, GPR146, GPR150, GPR156, GPR158, GPR20, GPR3,
GPR37L1, GPR39, GPR45, GPR68, GPR83, GPRC5C, GPRIN3, GPT, GPT2, GPX4, GPX6, GRAMD4, GREM2, GRHPR, GRID1, GRIK4, GRIK5, GRIN2D, GRIP2, GRK1, GRK2, GRK5, GRPEL1, GRPR, GRWD1,
GSAP, GSDMA, GSK3B, GSN, GSTM1, GSTM3, GSTM4, GSTO1, GSX1, GSX2, GTPBP3, GTPBP6, GTSE1, GUCA2A, GUCA2B, GUCY1A1, GXYLT1, GZF1, GZMM, H1-10, H2BC1, H3C8, H4C8, HACL1, HAL,
HAMP, HAPLN3, HAUS7, HDAC11, HDAC5, HDC, HDGFL2, HDIP1, HEATR1, HEMK1, HERC4, HES2, HES6, HES7, HEY2, HEYL, HFM1, HGS, HHAT, HHATL, HHEX, HIC2, HINT1, HIPK1, HIRIP3,
HIVEP2, HJV, HLA-A, HLA-DMA, HLA-DQB1, HMCES, HMGA1, HMGA2, HMGCS1, HNF1A, HNF4A, HNRNPA1, HNRNPDL, HNRNPL, HOOK2, HORMAD1, HOXA10, HOXA13, HOXA5, HOXA6, HOXB1, HOXB13, HOXB2, HOXB4, HOXC10,
HOXC5, HOXC6, HOXD10, HOXD12, HOXD9, HR, HRH1, HRH4, HRK, HS2ST1, HS3ST6, HSBP1, HSD11B2, HSD17B1, HSD3B7, HSF4, HSP90B1, HSPA12A, HSPA12B, HSPA5, HSPB7, HSPB8, HSPH1, HTR3A, HUS1,
HUWE1, HVCN1, ICAM1, ICAM4, ICAM5, ID2, IDH2, IDH3A, IFI35, IFIT1, IFNGR2, IFNL2, IFRD2, IFT172, IFT46, IGF2BP1, IGF2BP2, IGFALS, IGFBP4, IGFL3, IGFLR1, IGSF21, IGSF3, IHH, IKBKB,
IL10RA, IL10RB, IL11, IL11RA, IL12B, IL12RB1, IL15, IL15RA, IL16, IL17C, IL18BP, IL18R1, IL20RA, IL20RB, IL21R, IL25, IL2RB, IL2RG, IL34, IL4I1, IL7, IL9R, ILF3, IMMT, IMPA1,
INAVA, INF2, INHA, INHBE, INKA1, INMT, INO80, INO80B, INO80C, INO80E, INPP5A, INPP5F, INPP5J, INSIG1, INSIG2, INSL3, INTS14, INTS6, INVS, IP6K3, IPO4, IPO5, IQCC, IRF1, IRF3,
IRF4, IRS1, IRX1, IRX3, IRX5, ISCA1, ISG20, IST1, ITGA5, ITGB1, ITIH1, ITIH3, ITIH4, ITM2A, ITPK1, ITPR2, IZUMO1, IZUMO1R, JAK3, JMJD8, JOSD2, JPH3, JPH4, JPT2, JRK,
JUND, KATNB1, KAZN, KCNA1, KCNA3, KCNC2, KCNC3, KCND1, KCND2, KCND3, KCNE2, KCNH2, KCNH6, KCNJ11, KCNJ16, KCNJ2, KCNJ6, KCNK4, KCNK6, KCNK7, KCNMA1, KCNMB1, KCNMB4, KCNN1, KCNN2,
KCNN3, KCNN4, KCNQ1, KCNQ3, KCNS1, KCP, KCTD2, KCTD3, KCTD5, KCTD6, KCTD9, KDELR1, KDM2B, KDM6A, KDM6B, KDR, KHDRBS1, KHK, KHNYN, KIAA0753, KIAA0930, KIF17, KIF1C, KIF2A, KIF5A,
KIF6, KIFC2, KISS1R, KLC3, KLF10, KLF13, KLF15, KLF17, KLHDC7A, KLHDC8B, KLHL18, KLHL26, KLHL32, KLHL36, KLK10, KLK11, KLK7, KLK8, KLK9, KLRG2, KMT2B, KMT5C, KNDC1, KPTN, KRABD3,
KREMEN1, KREMEN2, KRIT1, KRT1, KRT14, KRT15, KRT16, KRT17, KRT19, KRT2, KRT31, KRT7, KRT71, KRT73, KRT75, KRT76, KRT8, KRTAP16-1, KRTAP4-3, KRTAP4-7, KRTAP6-1, KRTAP9-1, KRTCAP3, KYAT3, L1CAM,
LACTB2, LAG3, LALBA, LAMA1, LAMP2, LAT, LCAT, LCN10, LCN12, LCN2, LCN9, LDB1, LDHA, LDOC1, LEFTY1, LEMD2, LENEP, LENG9, LEP, LEPROT, LGALS7, LGI3, LGI4, LGR5, LHB,
LHFPL6, LHX5, LHX6, LIF, LIG1, LIM2, LIMCH1, LIME1, LIMK1, LIMS1, LIN52, LIN7B, LIPA, LITAF, LIX1L, LLGL2, LMAN1, LMNA, LMNB1, LMTK1, LMTK3, LMX1B, LOC100129924, LOC101928991, LOC102723545,
LOXL1, LOXL2, LPAR1, LPAR2, LPIN1, LRATD1, LRCH1, LRCOL1, LRFN1, LRFN4, LRFN5, LRG1, LRIG3, LRP4, LRP5, LRRC1, LRRC14, LRRC2, LRRC20, LRRC24, LRRC3, LRRC55, LRRC59, LRRC8A, LRRC8D,
LRRC9, LRRFIP1, LRTM2, LSM14B, LSP1, LSR, LSS, LST1, LTA, LTA4H, LTB, LTB4R, LTB4R2, LTBP1, LTBR, LTC4S, LY6E, LY6G6D, LY6G6E, LYL1, LYPD3, LYPD6B, LYPLA2, LYPLAL1, LYRM1,
LYRM2, LYRM4, LYRM7, LYSMD4, MACO1, MACROH2A2, MADD, MAF, MAG, MAGED1, MAL, MAML3, MAN2C1, MAOA, MAP1S, MAP2K7, MAP3K1, MAP3K14, MAP3K2, MAP3K21, MAP3K3, MAP7D1, MAPK1, MAPK12, MAPK13,
MAPK4, MAPK8IP1, MAPK8IP3, MAPKAPK5, MAPT, MARCKS, MARVELD3, MAST2, MATCAP1, MATN2, MATN3, MATN4, MAVS, MAX, MB21D2, MBLAC2, MBNL3, MCAM, MCAT, MCIDAS, MCOLN2, MDK, ME2, MEA1, MEAK7,
MECOM, MED12, MED14, MED16, MED18, MED30, MEF2A, MEGF10, MELTF, METTL15, METTL16, METTL17, METTL24, METTL26, METTL2A, METTL4, METTL8, MEX3A, MEX3D, MFAP2, MFSD2B, MFSD6, MFSD6L, MGAT4B, MGLL,
MICALL2, MICB, MIDN, MIER3, MIMS2, MINAR1, MIOS, MIPEP, MIS18A, MISP, MIX23, MIXL1, MKNK2, MLLT1, MLX, MLXIPL, MMAA, MMD2, MMP11, MMP14, MMP21, MMP23B, MMP25, MMP28, MND1,
MNX1, MOB2, MOGS, MORC4, MORN2, MOSPD1, MPG, MPPED1, MPZL1, MRAS, MRGPRE, MRGPRF, MRM3, MRPL12, MRPL17, MRPL24, MRPL33, MRPL37, MRPL52, MRPL53, MRPL55, MRPS9, MRTFB, MRTO4, MS4A1,
MS4A10, MSLN, MSN, MSRB1, MT4, MTA2, MTA3, MTDH, MTFP1, MTHFD1, MTHFR, MTHFSD, MTMR11, MTRF1L, MTRFR, MUC1, MUC5B, MUC6, MUS81, MVP, MXD3, MYBBP1A, MYBPC3, MYBPHL, MYCN,
MYD88, MYF5, MYG1, MYH10, MYH14, MYH6, MYH7, MYL10, MYL12B, MYL6, MYL6B, MYMK, MYO15A, MYO18A, MYO19, MYO1D, MYO7A, MYOD1, MYOM1, MZB1, N4BP2L2, N4BP3, NAA38, NAALADL1, NACC2,
NAE1, NAGA, NAGS, NAP1L4, NAPSA, NARF, NASP, NAT14, NAT8B, NAV1, NCAN, NCAPG2, NCAPH2, NCF1, NCKAP5, NCKIPSD, NCLN, NCOR2, NDEL1, NDNF, NDRG2, NDRG4, NDUFA9, NDUFB6, NDUFS1,
NDUFS4, NDUFS7, NECAB2, NECAB3, NECTIN1, NECTIN2, NECTIN3, NEDD4, NEDD9, NEFL, NEFM, NEIL1, NEK6, NELFB, NELL2, NET1, NETO1, NEU3, NEURL1, NEURL4, NEUROG1, NF1, NFAM1, NFASC, NFATC1,
NFATC2, NFATC4, NFIB, NFIC, NFIL3, NFKB2, NFKBIL1, NGFR, NHERF2, NHLH1, NHLRC1, NHLRC4, NHSL3, NIBAN2, NIM1K, NIPA1, NIPSNAP3B, NKRF, NKX2-3, NKX2-8, NKX6-1, NLGN1, NLGN2, NME3, NME4,
NMUR1, NNAT, NOL3, NOL4L, NOP2, NOS3, NOVA2, NPAS1, NPAS3, NPAS4, NPB, NPC1L1, NPFF, NPHP4, NPHS1, NPR2, NPR3, NPRL2, NPY4R, NPY5R, NR1D2, NR2C2AP, NR2E3, NR2F2, NR3C1,
NR4A1, NR4A3, NRARP, NRCAM, NRG3, NRIP3, NRN1, NRSN1, NRTN, NSG1, NSMF, NSUN3, NT5E, NTF3, NTN3, NTN5, NTRK2, NTSR1, NUAK1, NUCB1, NUDT1, NUDT16L1, NUDT18, NUDT19, NUDT8,
NUMBL, NUP153, NUP54, NUP98, NVL, NXPE2, NXPH3, NXPH4, NXT1, NYAP1, NYX, OAS2, OAS3, OCA2, ODAD1, ODC1, ODF2, OGG1, OLFML2B, OLIG2, OLR1, ONECUT1, ONECUT3, OPALIN, OPLAH,
OPRM1, OR10K2, OR10S1, OR2H1, OR52D1, OR56A3, OR6B3, OR6S1, OR9A4, ORMDL2, OS9, OSER1, OSM, OTOF, OTUB2, OTULINL, OTX1, P2RY4, P2RY6, P3H1, P3H3, P4HA2, PA2G4, PABIR1, PACSIN1,
PADI1, PAFAH1B3, PAGR1, PAICS, PANK1, PANX1, PAPLN, PAQR4, PAQR8, PAQR9, PARD6A, PARVB, PARVG, PATE2, PATL1, PAWR, PAX2, PAX4, PAX5, PAX6, PAX7, PAX8, PAXX, PBK, PBX4,
PCBD1, PCBP3, PCBP4, PCCB, PCDH12, PCDH7, PCDH8, PCDHA3, PCGF2, PCID2, PCIF1, PCMTD2, PCNT, PCNX3, PCOLCE, PCP2, PCYT2, PDCD4, PDCD7, PDE1C, PDE4A, PDE4C, PDE4DIP, PDE6D, PDE6G,
PDE9A, PDGFB, PDGFRB, PDIK1L, PDK4, PDLIM4, PDPN, PDRG1, PDX1, PDZK1IP1, PEA15, PEF1, PELO, PER1, PFDN5, PFKFB1, PFKFB4, PFKL, PFKP, PFN3, PFN4, PGBD5, PGP, PGPEP1, PHB2,
PHETA1, PHF13, PHF19, PHOX2A, PHPT1, PI4K2A, PIAS2, PIAS4, PICALM, PID1, PIGF, PIGH, PIGN, PIGQ, PIGS, PIGU, PIGX, PIGZ, PIK3R2, PIK3R3, PIM1, PIMREG, PIP4K2C, PIP5KL1, PISD,
PITPNA, PITPNB, PITX2, PITX3, PJA1, PKM, PKN3, PKNOX1, PKP3, PLA2G2D, PLA2G4D, PLAAT1, PLAC8, PLAG1, PLAU, PLCB1, PLCD1, PLCD3, PLCG1, PLEC, PLEKHA6, PLEKHF2, PLEKHG5, PLEKHM1, PLIN4,
PLIN5, PLK1, PLP2, PLPPR5, PLSCR3, PLXDC1, PLXNA3, PLXNB1, PMF1, PNKD, PNMA1, PNMA3, PNMT, PNOC, PNPLA1, PNPLA2, PNRC2, PODN, PODNL1, PODXL2, POFUT2, POLD2, POLD4, POLE2, POLI,
POLN, POLR1D, POLR1E, POLR2B, POLR2D, POLR2M, POMP, POP7, POR, POU2F3, POU4F2, POU4F3, POU5F1, POU6F1, PPARA, PPIE, PPIL3, PPIL4, PPM1J, PPP1R10, PPP1R13B, PPP1R13L, PPP1R14B, PPP1R16A, PPP1R1A,
PPP1R9A, PPP1R9B, PPP2R2C, PPP2R2D, PPP2R5B, PPP3CC, PPP4R3B, PPP6R1, PPY, PRCP, PREPL, PRICKLE3, PRIMA1, PRKAB1, PRKACA, PRKAG1, PRKAG2, PRKAR1A, PRKAR2B, PRKCB, PRKCD, PRKCH, PRKD2, PRKG1, PRKX,
PRM1, PROCA1, PROCR, PRODH2, PROM1, PROM2, PRPH, PRR15L, PRR3, PRR5, PRR7, PRRC2B, PRSS12, PRSS22, PRSS27, PRSS41, PRTN3, PRUNE1, PSCA, PSD2, PSEN2, PSMB10, PSMB11, PSMC4, PSMC6,
PSMD2, PSMD5, PSME1, PSRC1, PSTPIP1, PSTPIP2, PTCD1, PTGDS, PTGER2, PTGER3, PTGFRN, PTGIR, PTGIS, PTGR1, PTMS, PTP4A3, PTPN1, PTPN14, PTPN18, PTPRB, PTPRCAP, PTPRG, PTPRVP, PUF60, PUM1,
PURB, PUS3, PXDN, PXN, PXYLP1, PYCR1, PYGL, QRICH2, RAB10, RAB11FIP5, RAB20, RAB25, RAB28, RAB30, RAB31, RAB34, RAB37, RAB3C, RAB3IL1, RAB40C, RAB43, RAB4B, RAB6A, RAB9B, RABEP2,
RABEPK, RABGGTA, RABIF, RABL2A, RABL3, RAC1, RAC3, RAE1, RAI1, RAI14, RALA, RALBP1, RALY, RAMP1, RANBP1, RANBP3, RAP1GDS1, RAPSN, RARG, RASA2, RASA4, RASAL3, RASD1, RASGRP1, RASGRP2,
RASL10A, RASSF7, RASSF8, RB1, RBBP6, RBKS, RBM34, RBM38, RBMS1, RBMS3, RBP1, RBP7, RBPJL, RCAN2, RCAN3, RCC1L, RCCD1, RCE1, RCN2, RCN3, RCOR1, RDH8, RECK, RECQL, RECQL4,
REEP3, REEP4, REEP6, RELA, REPIN1, RET, RETREG1, RETREG2, RFFL, RFNG, RFWD3, RFX1, RFX2, RGCC, RGMB, RGS6, RGS7, RGS9, RHBDF1, RHBDF2, RHBDL1, RHO, RHOBTB2, RHOC, RHOG,
RHOQ, RHOT2, RIIAD1, RILP, RILPL2, RIMOC1, RIMS1, RIMS3, RIN1, RING1, RIPK2, RIPK3, RLN1, RMDN1, RMI1, RMND5A, RMP64, RNASE13, RNASE4, RNASEH2A, RNASEK, RND1, RNF111, RNF123, RNF126,
RNF128, RNF139, RNF144B, RNF152, RNF166, RNF207, RNF208, RNF215, RNF224, RNF31, RNF5, RNPEP, RNPEPL1, ROR1, RPA3, RPGRIP1L, RPH3A, RPL12, RPL13A, RPL18A, RPL27, RPL28, RPL30, RPL34, RPL35,
RPL3L, RPL41, RPL7A, RPRM, RPS11, RPS24, RPS6KA2, RPS6KA3, RPS6KB2, RPUSD1, RPUSD4, RRAGB, RRAS2, RREB1, RRM1, RRP36, RRS1, RSAD2, RSPH6A, RSPH9, RSPO3, RTCA, RTL5, RTN4, RUMY1,
RUNDC3A, RUNX1T1, RUSC1, RWDD2A, RXYLT1, RYBP, RYR1, RYR2, S100A13, S100A14, S100A5, S100A6, S1PR2, S1PR4, SAA1, SACK1A, SACK1H, SAFB2, SALL3, SAMD10, SAMD14, SAMD4A, SAMD8, SARDH, SART1,
SASH3, SATB1, SBNO1, SBSPON, SCAMP1, SCARB1, SCARF1, SCN1B, SCN4A, SCN5A, SCNN1A, SCNN1B, SCO2, SCRIB, SCRN2, SCRT1, SCT, SCTR, SCUBE2, SCX, SDC1, SDCCAG8, SDHAF1, SDHB, SDK2,
SDR9C7, SDSL, SEBOX, SEC11A, SEC14L1, SEC14L3, SEC14L4, SEC16A, SEC22C, SEC61G, SEC63, SECTM1, SEL1L3, SELENOW, SEMA3B, SEMA3F, SEMA3G, SEMA4A, SEMA6B, SENP5, SENP8, SERBP1, SERF2, SERPINA3, SERPINA9,
SERPINB5, SERPINB9, SERPINE1, SERPINF1, SERPINI1, SESN3, SETD3, SETD5, SEZ6, SEZ6L2, SF3B2, SFN, SFPQ, SFR1, SFRP4, SFRP5, SFT2D1, SFTPC, SFTPD, SGCD, SGK1, SGPL1, SH2B2, SH2D4B, SH3BGR,
SH3BGRL3, SH3BP1, SH3PXD2B, SH3RF2, SH3TC2, SH3YL1, SHD, SHH, SHISA4, SHISA5, SHISA6, SHKBP1, SIDT1, SIGIRR, SIGLEC5, SIK2, SIN3A, SINHCAF, SIRPA, SIRT1, SIRT5, SIT1, SIX4, SKA1, SKAP1,
SKI, SKIC8, SLBP, SLC10A5, SLC12A5, SLC13A2, SLC13A3, SLC13A5, SLC14A1, SLC15A3, SLC16A11, SLC16A3, SLC17A9, SLC18A2, SLC19A2, SLC19A3, SLC1A5, SLC1A7, SLC20A1, SLC22A14, SLC22A20P, SLC22A8, SLC24A1, SLC25A10, SLC25A14,
SLC25A15, SLC25A17, SLC25A23, SLC25A26, SLC25A34, SLC25A4, SLC26A10P, SLC26A11, SLC26A9, SLC27A2, SLC28A1, SLC28A3, SLC2A1, SLC2A6, SLC2A8, SLC30A1, SLC30A2, SLC30A5, SLC30A9, SLC33A2, SLC34A3, SLC35A2, SLC35B1, SLC35D1, SLC35D2,
SLC35D4, SLC35E1, SLC35F4, SLC35F6, SLC35G1, SLC36A3, SLC37A3, SLC38A11, SLC38A8, SLC39A10, SLC39A11, SLC39A3, SLC39A5, SLC39A7, SLC41A3, SLC43A2, SLC44A1, SLC44A3, SLC44A4, SLC48A1, SLC49A3, SLC4A4, SLC50A1, SLC5A1, SLC5A3,
SLC5A5, SLC5A6, SLC5A9, SLC66A1, SLC6A1, SLC6A19, SLC6A8, SLC7A10, SLC7A2, SLC7A3, SLC7A4, SLC7A5, SLC7A8, SLC8A2, SLC9A8, SLC9D1, SLCO2A1, SLCO3A1, SLCO4A1, SLIT1, SLURP1, SMAD4, SMARCA1, SMARCA2, SMARCAL1,
SMC4, SMDT1, SMG1, SMG7, SMIM5, SMNDC1, SMUG1, SMYD5, SNAI1, SNAI3, SNAP29, SNAPC2, SNAPC4, SNCAIP, SND1, SNRNP200, SNRNP25, SNRNP35, SNRNP70, SNRPD3, SNTG2, SNX1, SNX12, SNX20, SNX30,
SNX31, SNX33, SNX4, SNX6, SOAT2, SOBP, SOCS1, SOCS7, SORBS3, SORCS1, SOST, SOWAHD, SOX11, SOX12, SOX13, SOX15, SOX6, SOX7, SOX8, SPAG11B, SPAG16, SPATA9, SPATS2, SPATS2L, SPDEF,
SPG21, SPG7, SPHK2, SPIB, SPINK8, SPINT1, SPMIP5, SPOCK2, SPON2, SPPL2C, SPRED1, SPRN, SPRY4, SPRYD3, SPRYD4, SPSB3, SPTBN1, SPTBN2, SRCIN1, SRD5A2, SREK1IP1, SRGN, SRM, SRRM4, SRSF7,
SRXN1, SS18L2, SSBP3, SSC5D, SSH2, SSTR1, SSTR3, SSUH2, SSX2IP, ST3GAL1, ST3GAL2, ST6GALNAC2, ST8SIA1, ST8SIA2, ST8SIA4, ST8SIA6, STAG3, STAMBP, STARD3, STARD6, STBD1, STEAP3, STK11, STK25, STMN1,
STMN2, STMND1, STOML1, STOML3, STPG1, STRA13, STRIP1, STRN, STRN3, STT3A, STUB1, STX12, STX4, STX5, STXBP6, SUGCT, SULT4A1, SUMO2, SUMO3, SUN1, SUN5, SURF2, SURF4, SUSD2, SUSD3,
SV2C, SVBP, SVEP1, SVIL, SWI5, SWT1, SYAP1, SYF2, SYN1, SYNC, SYNCRIP, SYNGR2, SYNJ2, SYT13, SYT14, SYT16, SYT2, SYT3, SYT5, SYT7, SYT8, SYTL3, TAAR5, TACC2, TACC3,
TACR1, TACR3, TADA2A, TAF9, TAFA1, TAFA5, TAFAZZIN, TAGLN2, TALDO1, TAP1, TAPBP, TAPBPL, TARBP2, TAS1R1, TAS1R3, TBATA, TBC1D14, TBC1D15, TBC1D24, TBCB, TBKBP1, TBX10, TBX18, TBX3, TBX4,
TBX6, TBXA2R, TBXT, TCAF1, TCAP, TCERG1L, TCF15, TCF25, TCF3, TCF7, TCL1A, TCP11L2, TDRD3, TDRP, TEDC1, TEF, TEKTIP1, TENT4A, TEP1, TEPSIN, TERF1, TERF2IP, TEX2, TF, TFAP2C,
TFAP2E, TFB1M, TFDP1, TFEB, THAP1, THAP3, THBD, THBS3, THEM6, THOC3, THOC5, THOC6, THOP1, THPO, THSD4, TIFA, TIGD3, TIMM10B, TIMM13, TIMP2, TIMP3, TINAGL1, TIPE3, TJAP1, TJP1,
TJP3, TLE3, TLR3, TM7SF2, TMA7, TMBIM1, TMCC2, TMCO6, TMEFF2, TMEM100, TMEM102, TMEM114, TMEM119, TMEM120B, TMEM121, TMEM121B, TMEM125, TMEM126B, TMEM127, TMEM132E, TMEM134, TMEM135, TMEM141, TMEM14A, TMEM154,
TMEM161B, TMEM175, TMEM179B, TMEM205, TMEM218, TMEM223, TMEM229B, TMEM239, TMEM25, TMEM267, TMEM39A, TMEM42, TMEM54, TMEM59L, TMEM62, TMEM67, TMEM79, TMEM82, TMEM88, TMEM95, TMEM97, TMSB15A, TMT1A, TMTC2, TMUB1,
TNF, TNFAIP1, TNFRSF12A, TNFRSF13C, TNFRSF14, TNFRSF25, TNFSF10, TNFSF11, TNFSF14, TNIP2, TNNI1, TNNI2, TNNT1, TNNT3, TNP2, TNPO3, TNS2, TNS4, TOMM20, TOMM34, TOMM40, TOMM6, TOMM7, TOR1A, TOR2A,
TOR4A, TOX3, TP53BP1, TP53I11, TPBG, TPCN1, TPI1, TPM1, TPPP3, TPRA1, TPRG1L, TPSB2, TPSG1, TRADD, TRAFD1, TRAPPC3, TRAPPC6A, TRAPPC8, TRAPPC9, TREM1, TREX1, TRIL, TRIM14, TRIM26, TRIM29,
TRIM3, TRIM39, TRIM5, TRIM6, TRIM63, TRIM65, TRIM69, TRIOBP, TRIP10, TRIP12, TRIP13, TRIP6, TRMT5, TRMU, TRPA1, TRPC2, TRPC4, TRPC4AP, TRPM3, TRPM4, TRPM6, TRPV3, TRPV5, TSC22D3, TSC22D4,
TSEN2, TSFM, TSNAXIP1, TSPAN3, TSPAN32, TSPAN33, TSPO, TSPYL3, TSPYL4, TSSC4, TSSK2, TSSK3, TTC16, TTC22, TTC36, TTC39A, TTC39B, TTC7A, TTPAL, TTYH1, TUBA8, TUBAL3, TUBB2A, TUBB2B, TUBG1,
TUBGCP2, TUSC1, TVP23A, TWIST2, TWSG1, TXLNG, TXNDC16, TXNDC17, TXNDC5, TXNDC9, TXNL1, TXNRD2, TYK2, UACA, UAP1L1, UBA5, UBAC2, UBAP2L, UBE2C, UBE2D3, UBE2I, UBE2M, UBE2S, UBE2V1, UBE2Z,
UBE4B, UBL3, UBL5, UBN1, UBQLN4, UBR1, UBR7, UBTF, UBXN2A, UBXN6, UBXN8, UCHL3, UCHL5, UCMA, UCP1, UFC1, UFSP1, UNC119, UNC119B, UNC13A, UNC50, UNC5A, UNC5CL, UNC5D, UNC93B1,
UNKL, UPF1, UPK1A, UPK3A, UQCRC2, USHBP1, USP18, USP21, USP27X, USP7, UTP18, VAC14, VANGL2, VAV2, VAX1, VCF1, VCL, VDAC2, VDR, VEGFC, VEPH1, VGF, VGLL2, VILL, VIPAS39,
VIPR2, VKORC1L1, VPREB3, VPS16, VPS33A, VPS33B, VPS37A, VPS39, VPS52, VSIG2, VSTM5, VTCN1, VTI1B, VTN, VWA7, WAC, WAPL, WBP1, WBP4, WDFY3, WDHD1, WDR1, WDR11, WDR12, WDR13,
WDR24, WDR26, WDR4, WDR45B, WDR59, WDR74, WDR91, WEE1, WFDC1, WFDC13, WIF1, WIPI1, WNT10B, WNT11, WNT2B, WNT3, WNT5A, WNT6, WNT7A, WNT7B, WRAP73, WSB2, WTIP, WWC1, WWC2,
WWP2, XAB2, XK, XKR4, XKR9, XPNPEP2, XPO1, XPR1, XTBD1, YEATS4, YIF1A, YIF1B, YIPF1, YIPF2, YIPF4, YJU2, YJU2B, YPEL1, YPEL3, YRDC, YWHAG, YWHAZ, ZAR1, ZBP1, ZBTB14,
ZBTB16, ZBTB22, ZBTB32, ZBTB39, ZBTB48, ZBTB5, ZBTB7A, ZBTB7B, ZBTB9, ZC3H10, ZC3H12A, ZC3H4, ZC3H8, ZCWPW1, ZDHHC14, ZDHHC2, ZDHHC8, ZDHHC9, ZFAND2B, ZFAND3, ZFP14, ZFP36L2, ZFP37, ZFP69, ZFP82,
ZFPM1, ZFR, ZFTA, ZFYVE19, ZHX2, ZMAT3, ZMIZ2, ZMYND10, ZMYND12, ZMYND8, ZNF169, ZNF2, ZNF22, ZNF235, ZNF24, ZNF260, ZNF263, ZNF275, ZNF276, ZNF3, ZNF319, ZNF329, ZNF358, ZNF366, ZNF385A,
ZNF395, ZNF420, ZNF423, ZNF451, ZNF471, ZNF488, ZNF503, ZNF516, ZNF521, ZNF526, ZNF546, ZNF566, ZNF574, ZNF575, ZNF583, ZNF592, ZNF595, ZNF598, ZNF628, ZNF641, ZNF644, ZNF687, ZNF768, ZNF780A, ZNF8,
ZNHIT1, ZNRD2, ZRANB2, ZSCAN20, ZSCAN22, ZYG11B

Link: http://www.ncbi.nlm.nih.gov/gene/6736
